Compound: WAY-323147
Species: Homo sapiens
Database: Probes & Drugs

Targets (4):
- PTPN11 (protein tyrosine phosphatase non-receptor type 11): biochemical pActivity 6.55
- MAPT (microtubule associated protein tau): biochemical pActivity 4.55
- ALDH1A1 (aldehyde dehydrogenase 1 family member A1): biochemical pActivity 5.55
- NPSR1 (neuropeptide S receptor 1): biochemical pActivity 5.0
